Disease: Childhood Cerebral Astrocytoma
Species: Homo sapiens
Database: DisGeNET, curated associations
UMLS: C0338070
Class: Neoplastic Process

Associated genes (25):
- ACVR1 (activin A receptor type 1): score 0.30; CTD; 1 papers
- AR (androgen receptor): score 0.30; CTD; 1 papers
- BRAF (B-Raf proto-oncogene, serine/threonine kinase): score 0.30; CTD; 1 papers
- ESR1 (estrogen receptor 1): score 0.30; CTD; 1 papers
- ESR2 (estrogen receptor 2): score 0.30; CTD; 1 papers
- FGFR1 (fibroblast growth factor receptor 1): score 0.30; CTD; 1 papers
- HGF (hepatocyte growth factor): score 0.30; CTD; 1 papers
- HIF1A (hypoxia inducible factor 1 subunit alpha): score 0.30; CTD; 1 papers
- KRAS (KRas proto-oncogene, GTPase): score 0.30; CTD; 1 papers
- MET (MET proto-oncogene, receptor tyrosine kinase): score 0.30; CTD; 1 papers
- MMP3 (matrix metallopeptidase 3): score 0.30; CTD; 1 papers
- MMP9 (matrix metallopeptidase 9): score 0.30; CTD; 1 papers
- NF1 (neurofibromin 1): score 0.30; CTD; 2 papers
- NOTCH1 (notch receptor 1): score 0.30; CTD; 1 papers
- NOTCH2 (notch receptor 2): score 0.30; CTD; 1 papers
- NTRK2 (neurotrophic receptor tyrosine kinase 2): score 0.30; CTD; 1 papers
- PTPN11 (protein tyrosine phosphatase non-receptor type 11): score 0.30; CTD; 1 papers
- NCOA3 (nuclear receptor coactivator 3): score 0.30; CTD; 1 papers
- LATS1 (large tumor suppressor kinase 1): score 0.30; CTD; 1 papers
- NDRG1 (N-myc downstream regulated 1): score 0.30; CTD; 1 papers
- DLL3 (delta like canonical Notch ligand 3): score 0.30; CTD; 1 papers
- HEY1 (hes related family bHLH transcription factor with YRPW motif 1): score 0.30; CTD; 1 papers
- HEY2 (hes related family bHLH transcription factor with YRPW motif 2): score 0.30; CTD; 1 papers
- LATS2 (large tumor suppressor kinase 2): score 0.30; CTD; 1 papers
- KIAA1549 (KIAA1549): score 0.30; CTD; 1 papers
